# histone deacetylation (GO:0016575)

Organism: Caenorhabditis elegans
Source: WormEnrichr library Coexpression Predicted GO Biological Process 2018
Set type: genes predicted for the term from their co-expression with genes already linked to it

Genes (65):
act-2, ani-1, ari-1.2, ari-1.4, bub-3, capg-2, cdk-1, cdl-1, cfp-1, crn-1, ctf-4, cyb-1, cyk-4, div-1, drsh-1, dscc-1, dsh-2, efl-1, ergo-1, fbxl-2, flh-1, fzy-1, hcp-6, hel-1, hsr-9,
icp-1, isw-1, kle-2, lex-1, lin-35, lin-53, lin-54, lin-65, lmn-1, mcm-10, mcm-4, mcm-7, mis-12, nasp-2, ndc-80, npp-19, pcn-1, pig-1, plk-1, pri-1, rad-51, rfc-3, rnr-1, rpa-1, rpa-2,
san-1, skp-1, slx-1, spt-16, swsn-2.2, T07F8.4, T19H12.2, taf-6.1, tba-1, tdp-1, tftc-3, tsp-12, ung-1, wdr-5.1, zen-4
